# sporadic amyotrophic lateral sclerosis

Organism: Rattus norvegicus
Source: Rat Genome Database disease ontology annotations
Evidence codes: ISO sequence orthology; ISS sequence or structural similarity

An amyotrophic lateral sclerosis that is characterized by random occurance of ALS without any known cause or familial member with ALS.

Genes annotated directly (2):
- Kif1a (kinesin family member 1A): ISO from ClinVar PMID:25741868
- Pcdha10 (protocadherin alpha 10): ISS from MouseDO

Identifier: DOID:0080917
Parent terms: is a amyotrophic lateral sclerosis
